# regulation of neural crest formation

Organism: Danio rerio
Source: Gene Ontology annotations
Aspect: biological process
Evidence codes: IMP mutant phenotype

Any process that modulates the rate, frequency, or extent of neural crest formation. Neural crest formation is the formation of the specialized region of ectoderm between the neural ectoderm (neural plate) and non-neural ectoderm. The neural crest gives rise to the neural crest cells that migrate away from this region as neural tube formation proceeds.

Genes annotated directly (1):
- hdac4 (histone deacetylase 4): acts upstream of or within, IMP PMID:22676467

Further genes annotated to more specific terms (2):
rnf2, rgs2

Identifier: GO:0090299
Parent terms: is a regulation of epithelial to mesenchymal transition; is a regulation of anatomical structure morphogenesis
Regulates: regulates neural crest formation
Child terms with annotated genes: negative regulation of neural crest formation (1); regulation of neural crest cell fate specification (1)
